Organism: Saccharomyces cerevisiae S288C
Source: Saccharomyces Genome Database phenotype annotations (part 1 of 2)

Genes whose perturbation gives this phenotype (255):
- COX16: null, homozygous diploid, competitive growth, 2-fold or greater sensitivity to NDEA treatment based on a fitness defect (FD) score significance th PMID:34127714
- GGC1: null, homozygous diploid, competitive growth, 2-fold or greater sensitivity to NDEA treatment based on a fitness defect (FD) score significance th PMID:34127714
- CYS3: null, homozygous diploid, competitive growth, 2-fold or greater sensitivity to NDEA treatment based on a fitness defect (FD) score significance th PMID:34127714
- AKL1: null, homozygous diploid, competitive growth, 2-fold or greater sensitivity to NDEA treatment based on a fitness defect (FD) score significance th PMID:34127714
- VPS61: null, homozygous diploid, competitive growth, 2-fold or greater sensitivity to NDEA treatment based on a fitness defect (FD) score significance th PMID:34127714
- FYV1: null, homozygous diploid, competitive growth, 2-fold or greater sensitivity to NDEA treatment based on a fitness defect (FD) score significance th PMID:34127714
- NIP100: null, homozygous diploid, competitive growth, 2-fold or greater sensitivity to NDEA treatment based on a fitness defect (FD) score significance th PMID:34127714
- NBP2: null, homozygous diploid, competitive growth, 2-fold or greater sensitivity to NDEA treatment based on a fitness defect (FD) score significance th PMID:34127714
- PMR1: null, homozygous diploid, competitive growth, 2-fold or greater sensitivity to NDEA treatment based on a fitness defect (FD) score significance th PMID:34127714
- PEP3: null, homozygous diploid, competitive growth, 2-fold or greater sensitivity to NDEA treatment based on a fitness defect (FD) score significance th PMID:34127714
- CCR4: null, homozygous diploid, competitive growth, 2-fold or greater sensitivity to NDEA treatment based on a fitness defect (FD) score significance th PMID:34127714
- MEF2: null, homozygous diploid, competitive growth, 2-fold or greater sensitivity to NDEA treatment based on a fitness defect (FD) score significance th PMID:34127714
- MMM1: null, homozygous diploid, competitive growth, 2-fold or greater sensitivity to NDEA treatment based on a fitness defect (FD) score significance th PMID:34127714
- GSF2: null, homozygous diploid, competitive growth, 2-fold or greater sensitivity to NDEA treatment based on a fitness defect (FD) score significance th PMID:34127714
- SIT4: null, homozygous diploid, competitive growth, 2-fold or greater sensitivity to NDEA treatment based on a fitness defect (FD) score significance th PMID:34127714
- GYP1: null, homozygous diploid, competitive growth, 2-fold or greater sensitivity to NDEA treatment based on a fitness defect (FD) score significance th PMID:34127714
- VPS8: null, homozygous diploid, competitive growth, 2-fold or greater sensitivity to NDEA treatment based on a fitness defect (FD) score significance th PMID:34127714
- ALG5: null, homozygous diploid, competitive growth, 2-fold or greater sensitivity to NDEA treatment based on a fitness defect (FD) score significance th PMID:34127714
- GND1: null, homozygous diploid, competitive growth, 2-fold or greater sensitivity to NDEA treatment based on a fitness defect (FD) score significance th PMID:34127714
- ELP2: null, homozygous diploid, competitive growth, 2-fold or greater sensitivity to NDEA treatment based on a fitness defect (FD) score significance th PMID:34127714
- VPS17: null, homozygous diploid, competitive growth, 2-fold or greater sensitivity to NDEA treatment based on a fitness defect (FD) score significance th PMID:34127714
- NCS2 (Ncs2p): null, homozygous diploid, competitive growth, 2-fold or greater sensitivity to NDEA treatment based on a fitness defect (FD) score significance th PMID:34127714
- DIA4: null, homozygous diploid, competitive growth, 2-fold or greater sensitivity to NDEA treatment based on a fitness defect (FD) score significance th PMID:34127714
- CLN3 (cyclin CLN3): null, homozygous diploid, competitive growth, 2-fold or greater sensitivity to NDEA treatment based on a fitness defect (FD) score significance th PMID:34127714
- HMI1: null, homozygous diploid, competitive growth, 2-fold or greater sensitivity to NDEA treatment based on a fitness defect (FD) score significance th PMID:34127714
- MRP51: null, homozygous diploid, competitive growth, 2-fold or greater sensitivity to NDEA treatment based on a fitness defect (FD) score significance th PMID:34127714
- MVP1: null, homozygous diploid, competitive growth, 2-fold or greater sensitivity to NDEA treatment based on a fitness defect (FD) score significance th PMID:34127714
- SET5: null, homozygous diploid, competitive growth, 2-fold or greater sensitivity to NDEA treatment based on a fitness defect (FD) score significance th PMID:34127714
- ARX1: null, homozygous diploid, competitive growth, 2-fold or greater sensitivity to NDEA treatment based on a fitness defect (FD) score significance th PMID:34127714
- SLA1: null, homozygous diploid, competitive growth, 2-fold or greater sensitivity to NDEA treatment based on a fitness defect (FD) score significance th PMID:34127714
- NHX1: null, homozygous diploid, competitive growth, 2-fold or greater sensitivity to NDEA treatment based on a fitness defect (FD) score significance th PMID:34127714
- RML2: null, homozygous diploid, competitive growth, 2-fold or greater sensitivity to NDEA treatment based on a fitness defect (FD) score significance th PMID:34127714
- VPS38: null, homozygous diploid, competitive growth, 2-fold or greater sensitivity to NDEA treatment based on a fitness defect (FD) score significance th PMID:34127714
- TRS85: null, homozygous diploid, competitive growth, 2-fold or greater sensitivity to NDEA treatment based on a fitness defect (FD) score significance th PMID:34127714
- NPL3: null, homozygous diploid, competitive growth, 2-fold or greater sensitivity to NDEA treatment based on a fitness defect (FD) score significance th PMID:34127714
- ARG3: null, homozygous diploid, competitive growth, 2-fold or greater sensitivity to NDEA treatment based on a fitness defect (FD) score significance th PMID:34127714
- GUP1: null, homozygous diploid, competitive growth, 2-fold or greater sensitivity to NDEA treatment based on a fitness defect (FD) score significance th PMID:34127714
- GOS1: null, homozygous diploid, competitive growth, 2-fold or greater sensitivity to NDEA treatment based on a fitness defect (FD) score significance th PMID:34127714
- VPS20: null, homozygous diploid, competitive growth, 2-fold or greater sensitivity to NDEA treatment based on a fitness defect (FD) score significance th PMID:34127714
- ARG1: null, homozygous diploid, competitive growth, 2-fold or greater sensitivity to NDEA treatment based on a fitness defect (FD) score significance th PMID:34127714
- MPC1 (pyruvate transporter MPC1): null, homozygous diploid, competitive growth, 2-fold or greater sensitivity to NDEA treatment based on a fitness defect (FD) score significance th PMID:34127714
- SWA2: null, homozygous diploid, competitive growth, 2-fold or greater sensitivity to NDEA treatment based on a fitness defect (FD) score significance th PMID:34127714
- ISA1: null, homozygous diploid, competitive growth, 2-fold or greater sensitivity to NDEA treatment based on a fitness defect (FD) score significance th PMID:34127714
- MDM34: null, homozygous diploid, competitive growth, 2-fold or greater sensitivity to NDEA treatment based on a fitness defect (FD) score significance th PMID:34127714
- SCP160 (Scp160p): null, homozygous diploid, competitive growth, 2-fold or greater sensitivity to NDEA treatment based on a fitness defect (FD) score significance th PMID:34127714
- GCN4: null, homozygous diploid, competitive growth, 2-fold or greater sensitivity to NDEA treatment based on a fitness defect (FD) score significance th PMID:34127714
- SHS1: null, homozygous diploid, competitive growth, 2-fold or greater sensitivity to NDEA treatment based on a fitness defect (FD) score significance th PMID:34127714
- TIF4631: null, homozygous diploid, competitive growth, 2-fold or greater sensitivity to NDEA treatment based on a fitness defect (FD) score significance th PMID:34127714
- CKB2: null, homozygous diploid, competitive growth, 2-fold or greater sensitivity to NDEA treatment based on a fitness defect (FD) score significance th PMID:34127714
- GCR2: null, homozygous diploid, competitive growth, 2-fold or greater sensitivity to NDEA treatment based on a fitness defect (FD) score significance th PMID:34127714
- SMI1 (Smi1p): null, homozygous diploid, competitive growth, 2-fold or greater sensitivity to NDEA treatment based on a fitness defect (FD) score significance th PMID:34127714
- NCS6: null, homozygous diploid, competitive growth, 2-fold or greater sensitivity to NDEA treatment based on a fitness defect (FD) score significance th PMID:34127714
- BUD16: null, homozygous diploid, competitive growth, 2-fold or greater sensitivity to NDEA treatment based on a fitness defect (FD) score significance th PMID:34127714
- HSL1: null, homozygous diploid, competitive growth, 2-fold or greater sensitivity to NDEA treatment based on a fitness defect (FD) score significance th PMID:34127714
- DID2: null, homozygous diploid, competitive growth, 2-fold or greater sensitivity to NDEA treatment based on a fitness defect (FD) score significance th PMID:34127714
- FYV10: null, homozygous diploid, competitive growth, 2-fold or greater sensitivity to NDEA treatment based on a fitness defect (FD) score significance th PMID:34127714
- VPS25: null, homozygous diploid, competitive growth, 2-fold or greater sensitivity to NDEA treatment based on a fitness defect (FD) score significance th PMID:34127714
- UBP15: null, homozygous diploid, competitive growth, 2-fold or greater sensitivity to NDEA treatment based on a fitness defect (FD) score significance th PMID:34127714
- EST1: null, homozygous diploid, competitive growth, 2-fold or greater sensitivity to NDEA treatment based on a fitness defect (FD) score significance th PMID:34127714
- BUD20: null, homozygous diploid, competitive growth, 2-fold or greater sensitivity to NDEA treatment based on a fitness defect (FD) score significance th PMID:34127714
- AVT5: null, homozygous diploid, competitive growth, 2-fold or greater sensitivity to NDEA treatment based on a fitness defect (FD) score significance th PMID:34127714
- DYN3: null, homozygous diploid, competitive growth, 2-fold or greater sensitivity to NDEA treatment based on a fitness defect (FD) score significance th PMID:34127714
- PRS3: null, homozygous diploid, competitive growth, 2-fold or greater sensitivity to NDEA treatment based on a fitness defect (FD) score significance th PMID:34127714
- DHH1: null, homozygous diploid, competitive growth, 2-fold or greater sensitivity to NDEA treatment based on a fitness defect (FD) score significance th PMID:34127714
- SLS1: null, homozygous diploid, competitive growth, 2-fold or greater sensitivity to NDEA treatment based on a fitness defect (FD) score significance th PMID:34127714
- ALG8: null, homozygous diploid, competitive growth, 2-fold or greater sensitivity to NDEA treatment based on a fitness defect (FD) score significance th PMID:34127714
- POL32 (DNA polymerase delta subunit POL32): null, homozygous diploid, competitive growth, 2-fold or greater sensitivity to NDEA treatment based on a fitness defect (FD) score significance th PMID:34127714
- SLM3: null, homozygous diploid, competitive growth, 2-fold or greater sensitivity to NDEA treatment based on a fitness defect (FD) score significance th PMID:34127714
- ERG6: null, homozygous diploid, competitive growth, 2-fold or greater sensitivity to NDEA treatment based on a fitness defect (FD) score significance th PMID:34127714
- ELM1: null, homozygous diploid, competitive growth, 2-fold or greater sensitivity to NDEA treatment based on a fitness defect (FD) score significance th PMID:34127714
- CDC26: null, homozygous diploid, competitive growth, 2-fold or greater sensitivity to NDEA treatment based on a fitness defect (FD) score significance th PMID:34127714
- AIM26: null, homozygous diploid, competitive growth, 2-fold or greater sensitivity to NDEA treatment based on a fitness defect (FD) score significance th PMID:34127714
- POP2: null, homozygous diploid, competitive growth, 2-fold or greater sensitivity to NDEA treatment based on a fitness defect (FD) score significance th PMID:34127714
- ERG3: null, homozygous diploid, competitive growth, 2-fold or greater sensitivity to NDEA treatment based on a fitness defect (FD) score significance th PMID:34127714
- ORT1: null, homozygous diploid, competitive growth, 2-fold or greater sensitivity to NDEA treatment based on a fitness defect (FD) score significance th PMID:34127714
- CYS4: null, homozygous diploid, competitive growth, 2-fold or greater sensitivity to NDEA treatment based on a fitness defect (FD) score significance th PMID:34127714
- RAD57: null, homozygous diploid, competitive growth, 2-fold or greater sensitivity to NDEA treatment based on a fitness defect (FD) score significance th PMID:34127714
- PTC1: null, homozygous diploid, competitive growth, 2-fold or greater sensitivity to NDEA treatment based on a fitness defect (FD) score significance th PMID:34127714
- AEP3: null, homozygous diploid, competitive growth, 2-fold or greater sensitivity to NDEA treatment based on a fitness defect (FD) score significance th PMID:34127714
- TRP4: null, homozygous diploid, competitive growth, 2-fold or greater sensitivity to NDEA treatment based on a fitness defect (FD) score significance th PMID:34127714
- MCT1: null, homozygous diploid, competitive growth, 2-fold or greater sensitivity to NDEA treatment based on a fitness defect (FD) score significance th PMID:34127714
- VPS24: null, homozygous diploid, competitive growth, 2-fold or greater sensitivity to NDEA treatment based on a fitness defect (FD) score significance th PMID:34127714
- MRPL13: null, homozygous diploid, competitive growth, 2-fold or greater sensitivity to NDEA treatment based on a fitness defect (FD) score significance th PMID:34127714
- NAT1: null, homozygous diploid, competitive growth, 2-fold or greater sensitivity to NDEA treatment based on a fitness defect (FD) score significance th PMID:34127714
- VPS28: null, homozygous diploid, competitive growth, 2-fold or greater sensitivity to NDEA treatment based on a fitness defect (FD) score significance th PMID:34127714
- SNF5: null, homozygous diploid, competitive growth, 2-fold or greater sensitivity to NDEA treatment based on a fitness defect (FD) score significance th PMID:34127714
- VPS36: null, homozygous diploid, competitive growth, 2-fold or greater sensitivity to NDEA treatment based on a fitness defect (FD) score significance th PMID:34127714
- SAC1: null, homozygous diploid, competitive growth, 2-fold or greater sensitivity to NDEA treatment based on a fitness defect (FD) score significance th PMID:34127714
- ADO1: null, homozygous diploid, competitive growth, 2-fold or greater sensitivity to NDEA treatment based on a fitness defect (FD) score significance th PMID:34127714
- CLB2: null, homozygous diploid, competitive growth, 2-fold or greater sensitivity to NDEA treatment based on a fitness defect (FD) score significance th PMID:34127714
- BEM4 (Bem4p): null, homozygous diploid, competitive growth, 2-fold or greater sensitivity to NDEA treatment based on a fitness defect (FD) score significance th PMID:34127714
- TRS65: null, homozygous diploid, competitive growth, 2-fold or greater sensitivity to NDEA treatment based on a fitness defect (FD) score significance th PMID:34127714
- CKB1: null, homozygous diploid, competitive growth, 2-fold or greater sensitivity to NDEA treatment based on a fitness defect (FD) score significance th PMID:34127714
- VPS4: null, homozygous diploid, competitive growth, 2-fold or greater sensitivity to NDEA treatment based on a fitness defect (FD) score significance th PMID:34127714
- LIP5: null, homozygous diploid, competitive growth, 2-fold or greater sensitivity to NDEA treatment based on a fitness defect (FD) score significance th PMID:34127714
- NPL6: null, homozygous diploid, competitive growth, 2-fold or greater sensitivity to NDEA treatment based on a fitness defect (FD) score significance th PMID:34127714
- KRE28: null, homozygous diploid, competitive growth, 2-fold or greater sensitivity to NDEA treatment based on a fitness defect (FD) score significance th PMID:34127714
- YNL120C: null, homozygous diploid, competitive growth, 2-fold or greater sensitivity to NDEA treatment based on a fitness defect (FD) score significance th PMID:34127714
- VPH1: null, homozygous diploid, competitive growth, 2-fold or greater sensitivity to NDEA treatment based on a fitness defect (FD) score significance th PMID:34127714
- UMP1: null, homozygous diploid, competitive growth, 2-fold or greater sensitivity to NDEA treatment based on a fitness defect (FD) score significance th PMID:34127714
- YGL218W: null, homozygous diploid, competitive growth, 2-fold or greater sensitivity to NDEA treatment based on a fitness defect (FD) score significance th PMID:34127714
- TSR2 (Tsr2p): null, homozygous diploid, competitive growth, 2-fold or greater sensitivity to NDEA treatment based on a fitness defect (FD) score significance th PMID:34127714
- RPA34: null, homozygous diploid, competitive growth, 2-fold or greater sensitivity to NDEA treatment based on a fitness defect (FD) score significance th PMID:34127714
- VAM7: null, homozygous diploid, competitive growth, 2-fold or greater sensitivity to NDEA treatment based on a fitness defect (FD) score significance th PMID:34127714
- IRC25: null, homozygous diploid, competitive growth, 2-fold or greater sensitivity to NDEA treatment based on a fitness defect (FD) score significance th PMID:34127714
- PAR32: null, homozygous diploid, competitive growth, 2-fold or greater sensitivity to NDEA treatment based on a fitness defect (FD) score significance th PMID:34127714
- SNF1: null, homozygous diploid, competitive growth, 2-fold or greater sensitivity to NDEA treatment based on a fitness defect (FD) score significance th PMID:34127714
- ARG56: null, homozygous diploid, competitive growth, 2-fold or greater sensitivity to NDEA treatment based on a fitness defect (FD) score significance th PMID:34127714
- PPM1: null, homozygous diploid, competitive growth, 2-fold or greater sensitivity to NDEA treatment based on a fitness defect (FD) score significance th PMID:34127714
- ICE2: null, homozygous diploid, competitive growth, 2-fold or greater sensitivity to NDEA treatment based on a fitness defect (FD) score significance th PMID:34127714
- GEP3: null, homozygous diploid, competitive growth, 2-fold or greater sensitivity to NDEA treatment based on a fitness defect (FD) score significance th PMID:34127714
- CTK3: null, homozygous diploid, competitive growth, 2-fold or greater sensitivity to NDEA treatment based on a fitness defect (FD) score significance th PMID:34127714
- ARL3: null, homozygous diploid, competitive growth, 2-fold or greater sensitivity to NDEA treatment based on a fitness defect (FD) score significance th PMID:34127714
- SND1: null, homozygous diploid, competitive growth, 2-fold or greater sensitivity to NDEA treatment based on a fitness defect (FD) score significance th PMID:34127714
- MOT2: null, homozygous diploid, competitive growth, 2-fold or greater sensitivity to NDEA treatment based on a fitness defect (FD) score significance th PMID:34127714
- OCT1: null, homozygous diploid, competitive growth, 2-fold or greater sensitivity to NDEA treatment based on a fitness defect (FD) score significance th PMID:34127714
- PAT1: null, homozygous diploid, competitive growth, 2-fold or greater sensitivity to NDEA treatment based on a fitness defect (FD) score significance th PMID:34127714
- SYS1: null, homozygous diploid, competitive growth, 2-fold or greater sensitivity to NDEA treatment based on a fitness defect (FD) score significance th PMID:34127714
- SNX4: null, homozygous diploid, competitive growth, 2-fold or greater sensitivity to NDEA treatment based on a fitness defect (FD) score significance th PMID:34127714
- MRP1: null, homozygous diploid, competitive growth, 2-fold or greater sensitivity to NDEA treatment based on a fitness defect (FD) score significance th PMID:34127714
- ARD1 (peptide alpha-N-acetyltransferase complex A subunit ARD1): null, homozygous diploid, competitive growth, 2-fold or greater sensitivity to NDEA treatment based on a fitness defect (FD) score significance th PMID:34127714
- RSM27: null, homozygous diploid, competitive growth, 2-fold or greater sensitivity to NDEA treatment based on a fitness defect (FD) score significance th PMID:34127714
- ERG5: null, homozygous diploid, competitive growth, 2-fold or greater sensitivity to NDEA treatment based on a fitness defect (FD) score significance th PMID:34127714
- MRX14: null, homozygous diploid, competitive growth, 2-fold or greater sensitivity to NDEA treatment based on a fitness defect (FD) score significance th PMID:34127714
- PEP7: null, homozygous diploid, competitive growth, 2-fold or greater sensitivity to NDEA treatment based on a fitness defect (FD) score significance th PMID:34127714
- ELP3: null, homozygous diploid, competitive growth, 2-fold or greater sensitivity to NDEA treatment based on a fitness defect (FD) score significance th PMID:34127714
- RAD55: null, homozygous diploid, competitive growth, 2-fold or greater sensitivity to NDEA treatment based on a fitness defect (FD) score significance th PMID:34127714
- SIW14: null, homozygous diploid, competitive growth, 2-fold or greater sensitivity to NDEA treatment based on a fitness defect (FD) score significance th PMID:34127714

Phenotype: resistance to chemicals: decreased (N-nitrosodiethylamine)
Parent terms: is a resistance to chemicals: decreased
